Organism: Homo sapiens
Source: Rat Genome Database disease ontology annotations
Evidence codes: EXP inferred from experiment; IAGP association of genotype and phenotype; ISO sequence orthology; ISS sequence or structural similarity

Genes annotated directly (16):
- ALOX12B (arachidonate 12-lipoxygenase, 12R type): IAGP from ClinVar PMID:25741868
- KRT9 (keratin 9): IAGP from ClinVar PMID:22262370
- AAGAB (alpha and gamma adaptin binding protein): EXP from CTD PMID:23064416; IAGP from ClinVar PMID:25741868
- SLURP2 (secreted LY6/PLAUR domain containing 2): ISS from MouseDO
- SLURP1 (secreted LY6/PLAUR domain containing 1): EXP from CTD PMID:25168896; IAGP PMID:11285253
- SERPINB7 (serpin family B member 7): IAGP from ClinVar PMID:24207119
- DKC1 (dyskerin pseudouridine synthase 1): IAGP from ClinVar
- SACK1G (scaffolding CK1 anchoring protein G): ISO from OMIA PMID:10701186
- JUP (junction plakoglobin): IAGP PMID:10902626
- DSP (desmoplakin): IAGP from ClinVar PMID:11841538; IAGP from ClinVar PMID:25741868
- TUFT1 (tuftelin 1): ISS from MouseDO
- GJA1 (gap junction protein alpha 1): IAGP PMID:25168385
- KRT2 (keratin 2): IAGP from ClinVar
- GJB2 (gap junction protein beta 2): EXP from CTD PMID:16172043
- SLC12A2 (solute carrier family 12 member 2): IAGP from ClinVar PMID:25741868
- WNT10A (Wnt family member 10A): IAGP from ClinVar PMID:24449199

Further genes annotated to more specific terms (23):
- KANK2 (KN motif and ankyrin repeat domains 2)
- RSPO1 (R-spondin 1)
- CTSC (cathepsin C)
- TUBA8 (tubulin alpha 8)
- SASH1 (SAM and SH3 domain containing 1)
- KRT6C (keratin 6C)
- MBTPS2 (membrane bound transcription factor peptidase, site 2)
- AQP5 (aquaporin 5)
- DSG1 (desmoglein 1)
- ENPP1 (ectonucleotide pyrophosphatase/phosphodiesterase 1)
- VPS33B (VPS33B late endosome and lysosome associated)
- KRT1 (keratin 1)
- LTV1 (LTV1 ribosome biogenesis factor)
- KRT16 (keratin 16)
- RHBDF2 (rhomboid 5 homolog 2)
- KRT14 (keratin 14)
- TRPV3 (transient receptor potential cation channel subfamily V member 3)
- PERP (p53 apoptosis effector related to PMP22)
- SERPINA12 (serpin family A member 12)
- GJB3 (gap junction protein beta 3)
- SNAP29 (synaptosome associated protein 29)
- DSP-AS1 (DSP antisense RNA 1)
- GJB6 (gap junction protein beta 6)

Disease: palmoplantar keratosis
A keratosis characterized by abnormal thickening of the palms and the soles.
Identifier: DOID:3390
Synonyms: Hyperkeratosis Palmaris et Plantaris; Keratosis Palmaris et Plantaris; Palmoplantar Keratoderma; Palmoplantar Keratodermas; palmo-plantar keratodermas; Palmoplantar Keratoses
Parent terms: is a keratosis; is a Genetic Skin Diseases
Child terms with annotated genes: nonepidermolytic palmoplantar keratoderma (11); Bart-Pumphrey syndrome (1); CEDNIK syndrome (2); punctate palmoplantar keratoderma (1); mal de Meleda (2); inflammatory poikiloderma with hair abnormalities and acral keratoses (1); keratosis palmoplantaris striata (3); Vohwinkel syndrome (1); palmoplantar keratoderma-deafness syndrome (2); palmoplantar keratoderma-esophageal carcinoma syndrome (1); Naegeli-Franceschetti-Jadassohn syndrome (1); Schopf-Schulz-Passarge syndrome (1); mutilating palmoplantar keratoderma with periorificial keratotic plaques (3); Papillon-Lefevre disease (1); Keratoderma-Ichthyosis-Deafness Syndrome, Autosomal Recessive (1); Cole Disease (1); Palmoplantar Hyperkeratosis with Squamous Cell Carcinoma of Skin and Sex Reversal (1); Diffuse Palmoplantar Keratoderma (7); Palmoplantar Hyperkeratosis and True Hermaphroditism (1); Keratoderma Palmoplantaris Transgrediens (1); Basaran Yilmaz Syndrome (1); Alopecia Congenita Keratosis Palmoplantaris (1); Congenital Erythroderma with Palmoplantar Keratoderma, Hypotrichosis, and Hyper-IgE (2); Cancer, Alopecia, Pigment Dyscrasia, Onychodystrophy, and Keratoderma (1)
